Organism: Mus musculus (genes given as human orthologs)
Source: Harmonizome dataset MPO Gene-Phenotype Associations
Set type: phenotype
Association: gene-phenotype associations from phenotyping studies of knockout mice
Measurement: association by various assays depending on phenotype

Genes (8):
- PDX1 (pancreatic and duodenal homeobox 1)
- NKX2-2 (NK2 homeobox 2)
- TLE3 (TLE family member 3, transcriptional corepressor)
- GDF11 (growth differentiation factor 11)
- CACNA1D (calcium voltage-gated channel subunit alpha1 D)
- ILDR2 (immunoglobulin like domain containing receptor 2)
- PCSK2 (proprotein convertase subtilisin/kexin type 2)
- SEL1L (SEL1L adaptor subunit of SYVN1 ubiquitin ligase)

Gene list: abnormal pancreatic beta cell differentiation
atypical production of or inability to produce the cells that secrete insulin and are located towards the center of the islets of Langerhans in the pancreas, and/or accumulation of pancreatic beta cell precursors (Mammalian Phenotype Ontology, MP_0009175)
Link: http://www.informatics.jax.org/searches/Phat.cgi?id=MP:0009175
